GO term: negative regulation of TORC1 signaling
Species: Candidozyma auris
Database: Gene Ontology annotations
Description: Any process that stops, prevents or reduces the frequency, rate or extent of TORC1 signaling.
Identifier: GO:1904262
Synonyms: down regulation of TORC1 signal transduction; down regulation of TORC1 signaling; down-regulation of TORC1 signal transduction; down-regulation of TORC1 signaling; downregulation of TORC1 signal transduction; downregulation of TORC1 signaling
Parent terms: is a negative regulation of TOR signaling; is a regulation of TORC1 signaling
Regulates: negatively regulates TORC1 signaling
Aspect: biological process
Evidence codes: IEA electronic annotation

Genes annotated directly: acts upstream of or within, IEA (7):
- B9J08_005412
- B9J08_004246
- B9J08_002558
- ELM1
- B9J08_002060
- B9J08_000508
- B9J08_005456
